# establishment of protein localization to plasma membrane (GO:0061951)

Organism: Mus musculus
Source: miEAA, GO Annotations indirect mature

microRNAs (40):
mmu-miR-466c-3p, mmu-miR-344d-3p, mmu-miR-152-3p, mmu-miR-344e-3p, mmu-miR-5098, mmu-miR-466b-3p, mmu-miR-301b-3p, mmu-miR-130b-3p, mmu-miR-19a-3p, mmu-miR-1968-5p, mmu-miR-466m-3p, mmu-miR-149-5p, mmu-miR-297b-3p, mmu-miR-24-3p, mmu-miR-466a-3p, mmu-miR-19b-3p, mmu-miR-410-3p, mmu-miR-743a-3p, mmu-miR-30e-5p, mmu-miR-466e-3p, mmu-miR-541-5p, mmu-miR-743b-3p, mmu-miR-466o-3p, mmu-miR-301a-3p, mmu-miR-669f-3p,
mmu-miR-148a-3p, mmu-miR-721, mmu-miR-466d-3p, mmu-miR-1b-5p, mmu-miR-17-5p, mmu-miR-297a-5p, mmu-miR-590-3p, mmu-miR-7b-5p, mmu-miR-148b-3p, mmu-miR-130a-3p, mmu-miR-466p-3p, mmu-miR-9-5p, mmu-miR-181a-5p, mmu-let-7b-5p, mmu-miR-467g
